# GRF3 (AT2G36400)

Organism: Arabidopsis thaliana
Source: AGRIS AtRegNet

Confirmed direct targets, PMID 25533953 (3):
VND7, KNAT7, IRX9
